# tooth agenesis, selective, 9

Organism: Homo sapiens
Source: GenCC gene-disease validity submissions

Genes (1):
- GREM2 (gremlin 2, DAN family BMP antagonist): limited (autosomal dominant, ClinGen) PMID:15039429 PMID:19073177

Identifier: MONDO:0014999
